familial erythrocytosis 6
Drosophila melanogaster, Alliance of Genome Resources disease annotations

A primary polycythemia characterized by high oxygen affinity hemoglobin and compensatory polycythemia that has material basis in heterozygous mutation in HBB on chromosome 11p15.4.

Identifier: DOID:0111632
Synonyms: beta-globin type erythrocytosis; beta-globin type polycythemia; ECYT6; erythrocytosis 6
Parent terms: is a primary polycythemia
Evidence codes: IEA electronic annotation

Associated genes (1):
- glob1 (globin 1): implicated via orthology, IEA based on HBB (Hsa)
